Organism: Homo sapiens
Source: Human Phenotype Ontology gene annotations

Genes with this phenotype in their diseases (72):
- AIRE (autoimmune regulator): autoimmune polyendocrine syndrome type 1 (OMIM:240300, 1/9)
- BLNK (B cell linker): agammaglobulinemia 4, autosomal recessive (OMIM:613502, 1/1)
- BRWD1 (bromodomain and WD repeat domain containing 1): Primary ciliary dyskinesia (ORPHA:244, frequent)
- CCDC39 (coiled-coil domain 39 molecular ruler complex subunit): Primary ciliary dyskinesia (ORPHA:244, frequent); primary ciliary dyskinesia 14 (OMIM:613807, 11/11)
- CCDC40 (coiled-coil domain 40 molecular ruler complex subunit): Primary ciliary dyskinesia (ORPHA:244, frequent); primary ciliary dyskinesia 15 (OMIM:613808, 31/34)
- CCNO (cyclin O): Primary ciliary dyskinesia (ORPHA:244, frequent)
- CD79B (CD79b molecule): agammaglobulinemia 6, autosomal recessive (OMIM:612692, 1/1)
- CFAP221 (cilia and flagella associated protein 221): Primary ciliary dyskinesia (ORPHA:244, frequent)
- CFAP298 (cilia and flagella associated protein 298): Primary ciliary dyskinesia (ORPHA:244, frequent)
- CFAP300 (cilia and flagella associated protein 300): ciliary dyskinesia, primary, 38 (OMIM:618063); Primary ciliary dyskinesia (ORPHA:244, frequent)
- CFAP45 (cilia and flagella associated protein 45): visceral heterotaxy 11 (OMIM:619608, 2/2)
- CFAP52 (cilia and flagella associated protein 52): visceral heterotaxy 10 (OMIM:619607, 3/3)
- CFAP74 (cilia and flagella associated protein 74): Primary ciliary dyskinesia (ORPHA:244, frequent)
- CFTR (CF transmembrane conductance regulator): cystic fibrosis (OMIM:219700, 59/112)
- CLXN (calaxin): ciliary dyskinesia, primary, 53 (OMIM:620642, 1/3); Primary ciliary dyskinesia (ORPHA:244, frequent)
- CSPP1 (centrosome and spindle pole associated protein 1): Joubert syndrome 21 (OMIM:615636, 2/19)
- DAW1 (dynein assembly factor with WD repeats 1): Primary ciliary dyskinesia (ORPHA:244, frequent)
- DNAAF1 (dynein axonemal assembly factor 1): Primary ciliary dyskinesia (ORPHA:244, frequent)
- DNAAF11 (dynein axonemal assembly factor 11): Primary ciliary dyskinesia (ORPHA:244, frequent)
- DNAAF19 (dynein axonemal assembly factor 19): Primary ciliary dyskinesia (ORPHA:244, frequent); primary ciliary dyskinesia 17 (OMIM:614679)
- DNAAF2 (dynein axonemal assembly factor 2): Primary ciliary dyskinesia (ORPHA:244, frequent); primary ciliary dyskinesia 10 (OMIM:612518, 3/3)
- DNAAF3 (dynein axonemal assembly factor 3): Primary ciliary dyskinesia (ORPHA:244, frequent)
- DNAAF4 (dynein axonemal assembly factor 4): Primary ciliary dyskinesia (ORPHA:244, frequent)
- DNAAF5 (dynein axonemal assembly factor 5): Primary ciliary dyskinesia (ORPHA:244, frequent)
- DNAAF6 (dynein axonemal assembly factor 6): Primary ciliary dyskinesia (ORPHA:244, frequent)
- DNAH1 (dynein axonemal heavy chain 1): Primary ciliary dyskinesia (ORPHA:244, frequent)
- DNAH11 (dynein axonemal heavy chain 11): Primary ciliary dyskinesia (ORPHA:244, frequent)
- DNAH5 (dynein axonemal heavy chain 5): Primary ciliary dyskinesia (ORPHA:244, frequent)
- DNAH7 (dynein axonemal heavy chain 7): Primary ciliary dyskinesia (ORPHA:244, frequent); ciliary dyskinesia, primary, 50 (OMIM:620356, 4/4)
- DNAH9 (dynein axonemal heavy chain 9): ciliary dyskinesia, primary, 40 (OMIM:618300, 4/4); Primary ciliary dyskinesia (ORPHA:244, frequent)
- DNAI1 (dynein axonemal intermediate chain 1): primary ciliary dyskinesia 1 (OMIM:244400, 1/1); Primary ciliary dyskinesia (ORPHA:244, frequent)
- DNAI2 (dynein axonemal intermediate chain 2): primary ciliary dyskinesia 9 (OMIM:612444, 6/6); Primary ciliary dyskinesia (ORPHA:244, frequent)
- DNAJB13 (DnaJ heat shock protein family (Hsp40) member B13): Primary ciliary dyskinesia (ORPHA:244, frequent)
- DNAL1 (dynein axonemal light chain 1): Primary ciliary dyskinesia (ORPHA:244, frequent); primary ciliary dyskinesia 16 (OMIM:614017)
- DRC1 (dynein regulatory complex subunit 1): primary ciliary dyskinesia 21 (OMIM:615294); Primary ciliary dyskinesia (ORPHA:244, frequent)
- DRC2 (dynein regulatory complex subunit 2): Primary ciliary dyskinesia (ORPHA:244, frequent); primary ciliary dyskinesia 27 (OMIM:615504, 2/3)
- DRC4 (dynein regulatory complex subunit 4): Primary ciliary dyskinesia (ORPHA:244, frequent)
- FCGR2A (Fc gamma receptor IIa): cystic fibrosis (OMIM:219700, 59/112)
- FOXJ1 (forkhead box J1): Primary ciliary dyskinesia (ORPHA:244, frequent); ciliary dyskinesia, primary, 43 (OMIM:618699, 6/6)
- GAS2L2 (growth arrest specific 2 like 2): Primary ciliary dyskinesia (ORPHA:244, frequent)
- HYDIN (HYDIN axonemal central pair apparatus protein): Primary ciliary dyskinesia (ORPHA:244, frequent)
- IGHG2 (immunoglobulin heavy constant gamma 2 (G2m marker)): Recurrent infections associated with rare immunoglobulin isotypes deficiency (ORPHA:183675, occasional)
- IGKC (immunoglobulin kappa constant): Recurrent infections associated with rare immunoglobulin isotypes deficiency (ORPHA:183675, occasional)
- LIG4 (DNA ligase 4): DNA ligase IV deficiency (OMIM:606593, 1/4)
- LRRC56 (leucine rich repeat containing 56): Primary ciliary dyskinesia (ORPHA:244, frequent)
- MCIDAS (multiciliate differentiation and DNA synthesis associated cell cycle protein): Primary ciliary dyskinesia (ORPHA:244, frequent)
- MGP (matrix Gla protein): Keutel syndrome (OMIM:245150)
- NEK10 (NIMA related kinase 10): Primary ciliary dyskinesia (ORPHA:244, frequent)
- NME5 (NME/NM23 family member 5): Primary ciliary dyskinesia (ORPHA:244, frequent)
- NME8 (NME/NM23 family member 8): Primary ciliary dyskinesia (ORPHA:244, frequent)
- ODAD1 (outer dynein arm docking complex subunit 1): Primary ciliary dyskinesia (ORPHA:244, frequent)
- ODAD2 (outer dynein arm docking complex subunit 2): Primary ciliary dyskinesia (ORPHA:244, frequent)
- ODAD3 (outer dynein arm docking complex subunit 3): Primary ciliary dyskinesia (ORPHA:244, frequent); primary ciliary dyskinesia 30 (OMIM:616037, 3/5)
- ODAD4 (outer dynein arm docking complex subunit 4): primary ciliary dyskinesia 35 (OMIM:617092, 3/3); Primary ciliary dyskinesia (ORPHA:244, frequent)
- OFD1 (OFD1 centriole and centriolar satellite protein): Primary ciliary dyskinesia (ORPHA:244, frequent)
- PGM3 (phosphoglucomutase 3): PGM3-CDG (ORPHA:443811, occasional)
- RNF168 (ring finger protein 168): RIDDLE syndrome (ORPHA:420741, frequent)
- RPGR (retinitis pigmentosa GTPase regulator): primary ciliary dyskinesia-retinitis pigmentosa syndrome (OMIM:300455); Primary ciliary dyskinesia (ORPHA:244, frequent)
- RSPH1 (radial spoke head component 1): Primary ciliary dyskinesia (ORPHA:244, frequent)
- RSPH3 (radial spoke head 3): primary ciliary dyskinesia 32 (OMIM:616481, 5/5); Primary ciliary dyskinesia (ORPHA:244, frequent)
- RSPH4A (radial spoke head component 4A): Primary ciliary dyskinesia (ORPHA:244, frequent)
- RSPH9 (radial spoke head component 9): Primary ciliary dyskinesia (ORPHA:244, frequent); primary ciliary dyskinesia 12 (OMIM:612650, 20/22)
- SASH3 (SAM and SH3 domain containing 3): immunodeficiency 102 (OMIM:301082, 1/1)
- SPAG1 (sperm associated antigen 1): Primary ciliary dyskinesia (ORPHA:244, frequent)
- SPEF2 (sperm flagellar and cilia associated 2): Primary ciliary dyskinesia (ORPHA:244, frequent)
- STK36 (serine/threonine kinase 36): Primary ciliary dyskinesia (ORPHA:244, frequent)
- TAP1 (transporter 1, ATP binding cassette subfamily B member): MHC class I deficiency 1 (OMIM:604571)
- TAP2 (transporter 2, ATP binding cassette subfamily B member): MHC CLASS I DEFICIENCY 2 (OMIM:620813, 3/3)
- TGFB1 (transforming growth factor beta 1): cystic fibrosis (OMIM:219700, 59/112)
- TTC12 (tetratricopeptide repeat domain 12): Primary ciliary dyskinesia (ORPHA:244, frequent)
- WFDC2 (WAP four-disulfide core domain 2): bronchiectasis and nasal polyposis (OMIM:620984, 11/11)
- ZMYND10 (zinc finger MYND-type containing 10): Primary ciliary dyskinesia (ORPHA:244, frequent)

Phenotype: Chronic sinusitis
A chronic form of sinusitis.
Identifier: HP:0011109
Parent terms: is a Sinusitis
